# Weaver like syndrome

Organism: Homo sapiens
Source: Enrichr library Rare Diseases AutoRIF ARCHS4 Predictions
Set type: genes associated with a disease
Resource: https://amp.pharm.mssm.edu/geneshot/

Genes (200):
TNFAIP2 NLRP1 PLBD1 TRANK1 CHST15 ADGRE5 ARHGAP27 CXCR1 TCIRG1 AC018755.18 KDM7A MYO1F WAS RNF149 SBNO2 HLA-B CLEC4E RASSF5 CORO1A PLCB2 CDC42SE1 TREML2 CTSS ITGAM NCF1C
DOCK8 N4BP1 CEACAM3 CD300LB PSTPIP1 CFP SECTM1 ARHGAP30 GRK2 RNF19B MNDA OGFRL1 TNFRSF1B NCF1B THEMIS2 SORL1 WIPF1 MAP3K3 AP5B1 ARHGAP45 TAP1 NIBAN1 PTAFR LCP1 IL6R
MCL1 LITAF GLT1D1 SIGLEC9 KLF13 GMIP STAT5B MYO9B VNN2 HLA-C PTPN6 FMNL1 IGF2R NLRC5 DDX60L DPEP2 FPR2 APBB1IP SLC12A6 CR1 GBP2 NLRC4 TXNIP SIRPB2 LRRK2
PPM1M STX11 SSH2 MYO1G LILRB3 ABTB1 CPPED1 HRH2 BCL6 FPR1 ADAM8 FCGR2C CYTH4 ARRB2 PTPRJ SUN2 VASP NCF1 CCDC88B TLR1 APOBR LILRB2 LYN ADCY7 VSIR
SIGLEC5 PIK3CD CYBB SLC46A2 CCR1 PARP14 C5AR1 MEFV JAML ABCA7 NBEAL2 HCK PLEKHO2 PILRA EFHD2 SMAP2 ARHGAP25 STK4 SPI1 SMCHD1 RNF213 LILRA1 ITGAX APOL6 ADA2
AKNA ARAP1 IL17RA NAMPT EHBP1L1 FGR CSF2RB ADAR TLR4 EVI2B DOK3 TLR8 NCF2 HCLS1 ELF4 TFEB XPO6 FGL2 MOB3A NCKAP1L MPEG1 TMEM127 LILRA6 PIK3R5 ALOX5
PRKCD ARHGEF1 CSK PREX1 NADK MX2 CYTH1 LRRC25 RASSF2 ATG16L2 PTPRC RIPOR2 TLR6 CLEC7A HLA-E SIGLEC14 SAMHD1 PICALM TNFRSF10C IL10RA AQP9 NFAM1 TLR2 TEP1 HLA-A
ACSL1 RPS6KA1 STAT6 CXCR2 AC013264.1 DOCK2 GPSM3 SIRPB1 PLXNC1 SIRPA RASGRP4 TGOLN2 FCN1 NOD2 TRIM25 TRAPPC10 LCP2 AOAH OSCAR FGD2 LAPTM5 ADGRE2 P2RY13 MXD1 ZDHHC18
